Organism: Rattus norvegicus
Source: Gene Ontology annotations
Aspect: biological process
Evidence codes: IEA electronic annotation; IEP expression pattern; IMP mutant phenotype; ISO sequence orthology; TAS traceable author statement

Genes annotated directly (3):
- Sox2 (SRY-box transcription factor 2): acts upstream of or within, ISO | involved in, IEP PMID:21815952
- Pou1f1 (POU class 1 homeobox 1): involved in, IMP PMID:16216912; IEA
- Ghrh (growth hormone releasing hormone): acts upstream of or within, ISO | involved in, TAS PMID:12511850

Genes annotated directly: acts upstream of or within, ISO (6):
- Ghrhr (growth hormone releasing hormone receptor)
- Drd2 (dopamine receptor D2)
- Slc6a3 (solute carrier family 6 member 3)
- Hes1 (hes family bHLH transcription factor 1)
- Gsx1 (GS homeobox 1)
- Prop1 (PROP paired-like homeobox 1)

Further genes annotated to more specific terms (5):
Fgf8, Fgf2, Duox2, Wnt4, Bmp2

GO term: adenohypophysis development
The progression of the adenohypophysis over time from its initial formation until its mature state. The adenohypophysis is the anterior part of the pituitary. It secretes a variety of hormones and its function is regulated by the hypothalamus.
Identifier: GO:0021984
Synonyms: adenophysis development; anterior pituitary development; anterior pituitary gland development
Parent terms: is a animal gross anatomical part developmental process; part of pituitary gland development
Child terms with annotated genes: adenohypophysis morphogenesis (1); somatotropin secreting cell differentiation (4); corticotropin hormone secreting cell differentiation (3); thyroid-stimulating hormone-secreting cell differentiation (4)
